Set: TG(24:1(15Z)/20:3n6/20:4(5Z,8Z,11Z,14Z))
Species: Homo sapiens
Database: Harmonizome dataset HMDB Metabolites of Enzymes
Link: http://www.hmdb.ca/metabolites/HMDB52210
Set type: metabolite
Association: protein-metabolite associations by manual literature curation
Measurement: association by literature curation

Genes (34):
LIPA, LIPC, APOC3, LIPG, APOA1, CETP, PNPLA4, LIPE, MGLL, PNPLA3, MOGAT3, PLB1, DGAT2, MOGAT2, APOA5, DGAT1, APOA4, PNLIP, MTTP, CPT1B, CEL, PNLIPRP2, CPT2, CD36, APOB,
CPT1A, P4HB, APOE, LIPF, PNLIPRP1, LPL, CES1, SLC27A1, MOGAT1
